Organism: Homo sapiens
Source: Harmonizome dataset Rummagene Transcription Factor Associations 2026
Set type: transcription factor
Association: gene-transcription factor associations from automated text-mining of biomedical literature
Measurement: association by text-mining

Genes (13):
GNAS, IDH1, KDM6A, JAK3, GNB1, KIT, KRAS, IDH2, JAK2, EZH2, GATA2, KMT2A, FLT3

Gene list: PMC11637732-BJH-205-2487-s001.docx-4-ETV6_ETV6
Study: PMC11637732
